# Natural killer cell, Bone marrow, Early T-cell progenitor acute lymphoblastic leukemia

Organism: Homo sapiens
Source: CellMarker 2.0
Tissue: Bone marrow
Condition: Early T-cell progenitor acute lymphoblastic leukemia

Marker genes (8):
- GNLY (granulysin): experiment (PMID 33227818)
- GZMA (granzyme A): experiment (PMID 33227818)
- IL2RB (interleukin 2 receptor subunit beta): experiment (PMID 33227818)
- KLRC1 (killer cell lectin like receptor C1): experiment (PMID 33227818)
- KLRD1 (killer cell lectin like receptor D1): experiment (PMID 33227818)
- KLRF1 (killer cell lectin like receptor F1): experiment (PMID 33227818)
- KLRK1 (killer cell lectin like receptor K1): experiment (PMID 33227818)
- NCAM1 (neural cell adhesion molecule 1): experiment (PMID 33227818)

Cell Ontology: CL:0000623
Papers: Single-cell RNA-seq reveals developmental plasticity with coexisting oncogenic states and immune evasion programs in ETP-ALL. Blood 2020 (PMID 33227818)
